Organism: Homo sapiens
Source: Probes & Drugs

Targets (9):
- AMPC: biochemical pActivity 5.45
- FTL (ferritin light chain): biochemical pActivity 4.55
- LEF: biochemical pActivity 4.7
- MAPK1 (mitogen-activated protein kinase 1): biochemical pActivity 4.5
- MAPT (microtubule associated protein tau): biochemical pActivity 4.8
- MECP2 (methyl-CpG binding protein 2): biochemical pActivity 5.55; cellular pActivity 5.55
- SMN1 (survival of motor neuron 1, telomeric): biochemical pActivity 4.45
- TIMM23 (translocase of inner mitochondrial membrane 23): biochemical pActivity 4.4
- TP53 (tumor protein p53): biochemical pActivity 4.85

Compound: WAY-380432
